Organism: Homo sapiens
Source: Harmonizome dataset GWASdb SNP-Phenotype Associations
Set type: phenotype
Association: gene-phenotype associations by manual GWAS curation
Measurement: genetic association by data aggregation from genome-wide association and other genetic association studies

Genes (803):
MCM8, TMEM150B, KLK3, UIMC1, HNF1B, TIPARP, THADA, BRSK1, MSMB, ZFAT, TERT, ITGA6, YAP1, HELQ, ERBB3, HMGA2, LHCGR, FSHR, KLKP1, PRIM1, SLC45A3, AOPEP, SYCP2L, DENND1A, TNRC6B,
RGS17, EEFSEC, CDK2, RHBDL2, LRP1B, PRRC2A, ZGPAT, LIN28B, FHIT, NSF, ZNF483, PDLIM5, ASH2L, FERMT2, TLK1, BABAM1, HAGLR, RXRG, SKOR2, ZNF652, SIDT1, POLG, AFM, BRIP1, SGCD,
KCNN3, FNDC4, RFX6, INTS2, BET1L, BNC2, KIAA1217, PRKN, CDKN2B-AS1, DOCK1, VCAN, CDH13, MDM4, CACNA2D3, PTPRD, GRIN2B, VWDE, FARP1, EBF2, SLC14A2, CCDC85A, CLPTM1L, TDRD3, CEP112, CSMD1,
SHROOM2, UNC13C, DSCAML1, PKHD1, PDE11A, PLEKHM1, SKAP1, TRIM8, SLC22A3, CHMP4C, DAB1, EXO1, NLRP11, RMDN2, LMTK2, PRKG1, MDGA2, SNTG1, ATF7IP, MAGI1, WNT4, NRG3, SRGAP1, NEDD4L, NOTCH4,
FARP2, CDH12, GREB1, CRTC1, COL18A1, MED13, WWOX, ARMC2, EHBP1, GAB2, KLK2, INSR, TRIM66, BEGAIN, NLGN1, MLLT10, RBM6, ZBTB38, PARD3B, NCKAP5, CADM2, MAGED1, GRID2, FRMD4A, METAP1D,
KCNMA1, GRHL1, CCHCR1, KLHDC8B, FTO, SLC9A9, CDH4, MLPH, FGF10, NUSAP1, KDM3B, CTIF, SASH1, LOXHD1, PHF21A, LDAH, FOXP4, KPNA3, AKT3, ANKLE1, CEP152, KLK15, ANKRD44, FGD6, GRIK1,
HARS1, IK, OLFM2, GNA12, BANP, CTBP2, PALLD, FGD5, CTNNBL1, PNP, ECE2, ADGRA2, GLB1, SRA1, DCT, CYP19A1, CELSR1, VEZT, SPOCK1, SLC44A4, TTC7A, PLCL1, CLINT1, BOLL, TLE4,
ADAMTS19, PTGFRN, PCDHA4, SLX4, ACKR1, UPF2, MOB3B, CRACD, AKAP6, MAPK4, PCDHA7, PCDHGA2, GRM7, CLDN11, FLJ45872, RORA, IL33, PDE1C, DNAH12, BAIAP2L1, RNASE9, NPR3, TACR3, ZNF385B, ROBO1,
ZRANB1, ATRNL1, NRG1, COQ10B, OR9Q1, TRAF3IP2-AS1, JAZF1, KIRREL3, ANK2, CTDSPL, EVC, LOC643623, B3GALNT1, TSEN2, IQCH, FLJ32955, HLA-F-AS1, CFTR, PIEZO2, APBB3, ZNF607, CALD1, SHISA9, ADGRL2, RFTN2,
PCDHGA1, HAPLN1, LOC63930, DYNC1H1, FLVCR2, PCDHA6, HTR4, PCDHA1, ZNF280B, ANXA13, TNC, AGAP1, ACOXL, CCDC178, ABLIM1, TMTC2, FHOD3, MKKS, DMC1, KIF13A, CELA2A, EPHA10, MALRD1, ZFHX4, SPATA16,
CALCR, GLI2, SGIP1, FAM124A, ZHX3, ANTXR1, CNNM3, APBA2, RNF44, SLC51A, BIK, USP10, ADGRF2P, GTPBP1, PLEKHA7, FYCO1, PCDHA2, KAT2B, CLPB, KSR2, NKX2-1, ADAM12, CNTNAP2, LINC00189, ZFAND4,
SYNE1, SMAD6, DCC, LINGO2, ABCC1, ESR1, TOP1, CPS1, KLHL32, TRAPPC9, APP, FLJ40288, PTPRJ, BANK1, CNTN4, CACNA1C, MYO16, DLGAP2, DAPP1, IL16, OGFRL1, FRMD8, SF3B1, CPED1, TTC23,
PRDM5, POFUT3, GIMAP8, PCSK6, ATG14, RYR1, DGKB, CCDC33, PPP2R2B, FN1, IQSEC3, ITPR2, SMYD3, MAP3K21, NTNG1, MAN1B1, FRMD5, SUPT3H, PRIM2, GALNT1, AIG1, SHLD1, MAP2, EGFR, ARFGEF1,
RYR2, SUN2, SHROOM3, LOC146513, ZMYND15, DNMBP, FAM227B, TM7SF3, TTYH1, KBTBD12, GALNT14, LOC100507195, SHISAL2A, LMO7, ZNF827, BTNL2, PRR16, CTNNA2, LINC00578, DAB2IP, DYNC2H1, ENAM, ALKBH6, ADAMTSL3, TPK1,
CHST11, PXDNL, ELMO1, BMPR1B, NRXN3, ZNF385D, CYP2C8, ERBB4, ANKFN1, PCDH9, CHD9, IRF2BP2, RAB3C, ANO2, BCAP29, PGR, CLIP3, GATA2, KIF1A, DNM3, FADS2, PHACTR1, RBMS3, NCOR2, SCARB1,
ANGPT1, USP45, ALPK3, PAX2, LPA, SDHAF3, DEUP1, CADM1, AOX2P, LHPP, KCNJ3, RPS6KA2, SLX9, DAZAP1, SLC9C2, FGF12, PTPRG, RERE, PTPRO, PAQR5, HMCN2, GPA33, PEX5L, SPOCK3, ADARB2,
AIFM2, SP100, MCC, SNTA1, GPC6, LRRC41, DYSF, BICC1, EGFLAM, ARHGAP8, GTSF1, GDF3, RNF168, NBEA, FADS1, RNLS, CNBD1, SPON1, FAM13A, ARMC8, DCLK1, LINC00540, SOX5, MEMO1, DPH6,
ELAVL2, NAALADL2, FSTL5, ABLIM2, HERC2, FSTL4, FOXP1, MRPL23, VTI1A, NRDC, PRLR, ARHGEF10, PTPRM, SLC8B1, COL13A1, NGEF, SPMIP2, ESRRG, TFEC, FBLN1, LDB2, EIF3E, C6orf89, SRD5A3, SEZ6L,
ASS1, TMEM258, PPA2, HTT, ALG8, PLXDC2, ILRUN, RPE65, MYRF, FXYD3, LOC339166, IRAG1, DOP1A, LIMCH1, GBA3, MACROD1, KIF13B, SFMBT2, TBC1D22A, FGG, MAST4, DLG2, DCP2, SELENOW, PGLYRP3,
SCARA5, SLC8A1, GNAI1, NUDT3, PITPNM3, TNFSF10, FGFR2, DOCK5, CDH23, TFAP2D, PLEKHH2, LRP1, FRY, DGKI, TMEM222, CEP128, SORCS1, ABCC11, PCDH15, HS3ST4, GARIN1B, AKNAD1, LOC339862, SCHIP1, UMODL1,
SERPINB11, DSCAM, EYS, PADI2, COL4A2, ZBTB20, TTC4, BTNL8, GABRB1, AADACL3, GADL1, MTMR3, ARID1A, TMEM132D, LAMA2, KCNB1, NTM, GLIS3, ATP6V1E1, ASTN2, ASPA, WHRN, LOC728755, LUZP2, MAD1L1,
UBE2W, IQCJ, SBF2, ELOVL6, ANK1, INSC, SERINC5, NEK11, MARCHF1, NDFIP2, MTHFR, MCTP1, SLIT3, MROH2A, RAI1, UST, SLX4IP, LOC100287010, MTUS1, ADGRB3, ROBO4, PLA2G4C, PUM2, ONECUT2, MACROD2,
TOX, FGF6, ABCC5, RELN, TMEM165, NUP160, KMO, OSBPL1A, SAMD3, FAM111B, SCN3A, CCDC174, FAM163A, ERC2, ENTREP2, LRP5L, SEMA3E, FRMD6, MAN2B2, PELP1, CNTN5, GALNTL6, PDZRN3, SNCA, TRMT9B,
SPTBN1, KIF16B, MICOS10-NBL1, CD38, LYN, SCUBE1, ATXN1, SLIT1, NXPH1, CFAP299, CLIC5, SGK1, IRAK3, ITGB2, ARHGAP15, LINC01621, CSPP1, CLOCK, NKAIN3, DCAF4, ICAM5, PADI3, SNAP25, FAT4, ANKS1B,
CFAP61, NOX4, PERP, IL17RC, PXMP4, DLGAP1, NDFIP1, ONECUT3, XRN1, BBS12, GSTO1, ZNRF1, RALYL, NPHS2, NRP1, ARHGAP10, ROBO2, NFASC, RIIAD1, IFNLR1, ZNF831, WNT3A, SRGAP3, SDK1, FCHSD1,
SH2D4B, FNDC3B, ACER1, RAB30, SMAD3, IFT81, EPHA4, PAK5, TMPRSS4, IL18, NDUFA11, PRKCB, VCL, GRIN3A, POU6F1, ZRANB2-DT, SH2D7, BLOC1S5-TXNDC5, CETN4P, APBA1, LRCH1, ABCB5, NPAP1, GNAO1, RBFOX1,
KCNH1, ATP2A2, SACS, WRN, HEG1, NUP98, ARHGAP22, PCSK2, MRO, GPAT3, RPTOR, STYK1, BABAM2, MAPK14, WDR26, TMEM167A, GARNL3, ST3GAL4, NIN, AQP9, ARHGEF17, SLC35D4, BAHCC1, TLL1, HUNK,
GBP3, TEAD1, ALK, HS6ST3, NTRK2, ADAM23, SPPL2A, SNX27, PRIMPOL, SPAG17, PVT1, PTCRA, CDC42SE1, CDYL2, PDGFD, RNF141, NFIA, CSMD2, CACHD1, TACC2, UBE2S, OPRD1, DAG1, ATP8A2, MR1,
KCTD16, IGF2R, FRYL, NELL2, E2F5, ADAMTS12, NKAIN2, PDE4D, SLC44A3, PAX8, FASTKD4, FOXN3, CACNG3, CDHR3, CDKAL1, IFNAR2, FBLIM1, PRPF31, BTBD9, RUBCNL, MBD5, ATP8B4, LRRCC1, SERPINB9, SCOC,
TUBA8, DOCK2, SMAGP, MAP3K6, KIAA0825, ZDHHC14, FAM216A, GLI3, RPSAP52, RAD9B, SEMA6D, CYYR1, MED12L, SCN9A, FYN, AUTS2, DROSHA, CAP2, OR51B5, FGF5, TPRG1, ESPNL, CTNND2, TTC12, HEATR1,
RIC1, INTS9, GPN1, SLC35F3, CAMK2A, LINC01630, GAS2, SERPINI1, RBFOX3, CYP2B6, CUL5, PANX1, MICAL3, CS, MYOM2, BDNF-AS, CACNG2, ARK2C, DNHD1, SFXN1, DACH2, FMNL2, SND1, LOC145845, KCNMB4,
PTPRT, ZNF423, PEX1, ALDH1B1, TLR10, MGC27382, VWF, EGF, MST1, ASCC2, THSD4, RNF103-CHMP3, PKD1L1, TNFRSF10B, R3HDM1, DISC1, GPR158, UAP1, ADAMTS9, C5orf22, MYO5C, KCNG2, IL1RAPL1, SCFD2, TBX15,
TMEM164, MLLT3, GLRA3

Set: abnormal internal genitalia
An anomaly of the adnexa, uterus, and vagina (in female) or seminal tract and prostate (in male). (Human Phenotype Ontology, HP_0000812)
Link: http://jjwanglab.org/gwasdb/gwasdb2/gwasdb2/go_trait/HP:0000812
